GO term: metanephric mesenchymal cell proliferation involved in metanephros development
Species: Rattus norvegicus
Database: Gene Ontology annotations
Description: The multiplication or reproduction of cells, resulting in the expansion of a metanephric mesenchymal cell population.
Identifier: GO:0072136
Parent terms: is a kidney mesenchymal cell proliferation; is a cell proliferation involved in metanephros development; part of metanephric mesenchyme development
Aspect: biological process
Evidence codes: IEA electronic annotation; ISO sequence orthology; ISS sequence or structural similarity

Genes annotated directly (2):
- Bmp7 (bone morphogenetic protein 7): involved in, IEA; ISO
- Shh (sonic hedgehog signaling molecule): involved in, ISS; ISO
